# HP_HETEROTAXY

Organism: Homo sapiens
Source: MSigDB 2026.2.Hs, Human Phenotype Ontology

Heterotaxy. An abnormality in which the internal thoraco-abdominal organs demonstrate abnormal arrangement across the left-right axis of the body. [https://orcid.org/0000-0002-0736-9199, PMID:21731561]

Members (32):
DNAAF5, KDM3B, CFC1, PIGG, NELFA, LETM1, CPLX1, MMP21, CHD6, DNAH9, CIROP, CIROZ, TBX5, SMAD2, FOXJ1, CFAP52, CFAP53, NODAL, CCDC32, NSD2, ACTG2, CTBP1, CCDC39, DAND5, ZIC3,
PKD1L1, DAW1, GDF1, SOX17, NEK10, ODAD4, CLXN

Exact source: HP:0030853
